# regulation of cargo loading into COPII-coated vesicle

Organism: Rattus norvegicus
Source: Gene Ontology annotations
Aspect: biological process
Evidence codes: ISO sequence orthology

Any process that modulates the frequency, rate or extent of cargo loading into COPII-coated vesicle.

Genes annotated directly (2):
- Sar1a (secretion associated, Ras related GTPase 1A): acts upstream of or within, ISO
- Tmed2 (transmembrane p24 trafficking protein 2): involved in, ISO

Further genes annotated to more specific terms (1):
Insig1

Identifier: GO:1901301
Synonyms: regulation of cargo loading into COPII vesicle; regulation of cargo selection into COPII-coated vesicle
Parent terms: is a regulation of intracellular transport
Regulates: regulates COPII-coated vesicle cargo loading
Child terms with annotated genes: negative regulation of cargo loading into COPII-coated vesicle (2)
